GO term: negative regulation of steroid metabolic process
Species: Rattus norvegicus
Database: Gene Ontology annotations
Description: Any process that stops, prevents, or reduces the frequency, rate or extent of the chemical reactions and pathways involving steroids.
Identifier: GO:0045939
Synonyms: down regulation of steroid metabolic process; down-regulation of steroid metabolic process; downregulation of steroid metabolic process; negative regulation of steroid metabolism
Parent terms: is a regulation of steroid metabolic process; is a negative regulation of lipid metabolic process
Regulates: negatively regulates steroid metabolic process
Child terms with annotated genes: negative regulation of steroid biosynthetic process (37); negative regulation of cholesterol metabolic process (18)
Aspect: biological process
Evidence codes: IMP mutant phenotype

Genes annotated directly (1):
- Abca2 (ATP binding cassette subfamily A member 2): acts upstream of, IMP (occurs in Schwann cell) PMID:24201375

Further genes annotated to more specific terms (40):
Mir27b LOC134484812 Idi2-ps1 Mir185 Prl Mir27a Malrd1 Gfi1 Idi2 Snai1 Pde8b Atp1a1 Insig2 Erlin1 Chlsn Ggcx Insig1 Bmp2 Marchf6 Dkk3 Fgf19 Hrh1 Wnt4 Bmp5 Fancd2os
Ch25h LOC134482631 Mir342 LOC134482635 Rest Dkkl1 Mir33 Nr0b1 Snai2 Nfkb1 Erlin2 Prox1 Mir98 LOC134482634 Apoe
